D-glucose transmembrane transport
Drosophila melanogaster, Gene Ontology annotations

The process in which D-glucose is transported across a membrane.

Identifier: GO:1904659
Synonyms: glucose transmembrane transport
Parent terms: is a hexose transmembrane transport
Child terms with annotated genes: D-glucose import across plasma membrane (1)
Aspect: biological process
Evidence codes: IDA direct assay; ISS sequence or structural similarity

Genes annotated directly (6):
- nebu (nebulosa): involved in, IDA PMID:37932430; ISS
- CG31100 (uncharacterized protein): involved in, IDA PMID:37932430
- Tret1-1 (Trehalose transporter 1-1): involved in, IDA PMID:34032568
- MFS3 (Major Facilitator Superfamily Transporter 3): involved in, IDA PMID:33551766
- Glut3 (Glucose transporter type 3): involved in, ISS
- pippin (pippin): involved in, IDA PMID:33551766

Further genes annotated to more specific terms (1):
Smvt
